Organism: Mus musculus
Source: Gene Ontology annotations
Aspect: molecular function
Evidence codes: IDA direct assay; IEA electronic annotation

Genes annotated directly (1):
- Srr (serine racemase): enables, IDA PMID:15536068; IDA PMID:40259883; IEA

GO term: D-serine ammonia-lyase activity
Catalysis of the reaction: D-serine = pyruvate + NH4+.
Identifier: GO:0008721
Parent terms: is a ammonia-lyase activity
